Organism: Mus musculus (genes given as human orthologs)
Source: Harmonizome dataset Allen Brain Atlas Adult Mouse Brain Tissue Gene Expression Profiles
Set type: tissue
Association: gene-tissue associations by differential expression of gene across tissues
Measurement: gene expression by in situ hybridization

High expression (1515):
SCN9A, ZP2, TSTD1, KHK, TWNK, PFKM, DOK4, PRKAB1, FAM90A1, RDH16, VSNL1, DNAI7, RASSF5, PDRG1, STMN3, RGS19, TSC22D1, SLC6A14, AMPH, SCAND1, ZNF559-ZNF177, AXIN1, PAK4, KRT28, AASS,
VTA1, TIGD4, GP9, MRPS18A, ZZZ3, SGF29, C2CD4A, NOP9, GPHA2, CYTH1, KLC2, DOCK8, ETHE1, MS4A6A, OR13G1, XIAP, CDC34, GLYR1, KGD4, SETBP1, BCL3, RAB32, SCFD1, ASB9, ATP6V1E1,
STOX1, COQ5, MFSD6, TMEM117, CDC50A, NRCAM, MCC, SNX8, DDIT4, ABCA7, ZIK1, DHRS1, REEP6, GPR108, TRIM35, SLC9A8, SLC16A6, PIGX, FEZ2, MRPL33, MOB3C, MOAP1, GAS1, HOXC6, ACAD9,
GPR157, PSMC1, NDUFV2, HERC6, KIF26B, SLC9A6, PELO, BTBD6, ARL5B, WDTC1, DHDDS, TUT1, NCAPD2, PSMD11, TRIP4, PI4KA, ACRBP, FBXO46, E2F6, SAR1B, ADGRE1, NFX1, WNT10B, AANAT, PARP16,
AEN, ARF4, NFE2L1, METTL14, TAS2R16, WDR31, ASPNAT, SMCR8, VPS37A, HAPLN1, BRD8, FOXR1, CLN8, SART3, TIRAP, COPS9, MARF1, TMCO5A, GUSB, BICDL1, SOX21, STK11, SNURF, ITGB1BP2, SOCS5,
CMAS, PAQR7, NAIF1, UTF1, SNAPIN, SRMS, SLC35F6, QRICH2, AGAP1, SMYD4, PRAF2, RIOK3, ACBD3, PAK2, TYMS, TMEM267, DLX2, REN, DBP, SLC15A5, EXOSC1, GPAT4, VEPH1, ENGASE, OSTF1,
KRT4, EIF4B, LRRIQ3, TFB1M, CFAP298, BFSP1, ARMCX2, AHSG, CADPS, ATP5PF, ADORA3, WDFY4, BCL6B, WDR5B, SLC5A1, DHRS7, TAP1, RGSL1, KLHL27, SUCLA2, ALMS1, MEFV, SCOC, HOXC11, FARS2,
ZMPSTE24, MRPS7, NYAP1, TNFRSF21, DKK4, GFAP, MYB, PHLDA1, MAP7D1, CNTNAP4, UFC1, LAMA1, ZNF2, CD302, HMX1, METTL24, ERBB2, TSEN34, TEX46, ZNF24, ITPKC, RPL35A, TM9SF2, KIFC1, DHX37,
ZNF362, ST3GAL3, AKAP10, GDI2, DNAJC8, SIAH3, ERBIN, TXLNG, ASIC5, CCNE2, ARHGEF37, HSPA14, CYP2U1, SPDL1, PCSK9, GPR18, ARHGEF10, BSCL2, GFI1, PSMD13, DNMT3A, SEMA4A, FBRS, POC1B, AKR1C3,
SI, PFDN2, RPF1, GABARAP, RPAP1, RIC8A, LSP1, TAS2R1, IL18RAP, HYCC2, KLRG2, CCDC83, GFI1B, ANKRD33, APBB1, MRPS18B, FSD1, CDS2, EID3, NFE2L2, COMMD1, GDAP2, AGPS, GMEB1, SLC11A2,
PEX6, CDCP2, VILL, PSPN, CDC20, C12orf43, ZFP1, JUNB, NDUFV3, LUM, REEP1, SLC25A22, LILRB4, TSSK1B, ATP4A, EVA1A, IKBKB, SHH, ACTG2, NEU2, TMEM65, GRIN3B, NACA, PRSS41, NR1D1,
PHKG1, DUS1L, BCKDK, HDAC3, CNTNAP2, ACR, RAD54B, FASN, ELOC, EHMT2, PLBD1, DNAAF5, HSD17B7, MTF1, TIPRL, CCS, ZBTB21, SLC25A5, DNAJC21, ZBTB18, DRC3, CCR6, RBCK1, ALG9, NSG1,
MIA2, SLC10A5, STX8, ASB11, TEX264, NTF4, STAMBPL1, APLF, TVP23A, BBS7, LSM3, SYT15, ISG15, KCNA7, RP1, SURF1, IDS, B4GALT6, UTRN, SLC25A12, PKD1L3, SPATA16, METTL6, LATS1, GHITM,
MAPRE3, TMC3, OLA1, WDR89, HLA-A, AKAP11, OR4C3, HECTD2, SLC2A8, SMURF1, SVIP, NXNL2, ACTRT3, ARHGDIG, TSC22D4, FAM163A, NRG4, TKFC, LRRN4, WNT2B, TRMT10A, CBX8, MTDH, TRIM28, ETNK1,
SEPTIN5, SMPX, MSGN1, NR1H3, DNAJB14, NMUR1, CPTP, TOP2A, ZFP69, NUDCD2, KCNG1, ATXN10, FOXL1, FBXO44, UQCRC1, FAM171A2, GNA14, SLC27A4, SYAP1, VWA2, CYP2R1, SLC44A3, PIK3R3, SLC22A8, ITGAX,
SF3B4, GPX7, TMPRSS5, AGFG2, MBOAT1, DNAJC6, PCYT1B, MEN1, TRAP1, SLC38A1, ZNF511, MPND, ADGRG3, UBTD1, G0S2, ECM1, KRT73, ANKIB1, TMEM150C, SNX17, GPN3, MYO1G, ZNF208, RBM38, CDK16,
CSNK2B, STAP1, CMTM3, GSDMD, TIMM13, HEXIM1, PDZK1IP1, LRP2, PAPOLA, GALNT4, KDM5D, S100A5, ELOF1, LCOR, MYBL2, MS4A13, SLBP, SMIM20, MAN2A1, SYK, SH2B2, TMEM231, CPXCR1, CRP, OOSP2,
COQ10B, PRKAR1A, CLTB, PLG, BID, APLNR, RPL6, SLC22A15, SMIM12, SPRYD3, UNC5B, ANAPC2, C16orf54, PRELID3A, GLB1L, CLTA, SPACA4, CAPRIN1, ABTB2, ANGPTL6, PRRX2, HSPD1, TNFRSF11B, UBE4B, MSANTD3,
MYL6, AIRE, ATP6AP2, STN1, FNDC11, RGL2, MRPL30, THOP1, MTPAP, RPS19BP1, PILRB, ARHGAP22, COXFA4, NFXL1, DDX60, DNAJA2, CETN2, MYC, ZNHIT1, IWS1, GJD2, SMG8, ASPDH, PMS1, ORC4,
URB2, TXNRD3, PTK7, DCN, ATG14, ODF2L, CA1, TIGAR, FANCE, CCNA1, RTKN2, ZNF446, APOBEC4, SLC18A1, MLXIPL, KATNIP, F2RL3, TAL2, STPG3, RAB11FIP5, ATOX1, CCT8L2, CPNE1, SH3BGRL, RSAD1,
PRNP, CYP24A1, RPS11, SETD7, CREB3L3, DNAJC15, PTBP3, AVPI1, HOXC10, CDC42BPB, CXCL16, SYT13, MYLK4, DPYSL4, GBA1, HIRIP3, SPTLC1, NIT1, TBC1D21, SKAP1, WNT8B, SLC12A8, MANBAL, CPLANE2, LIPE,
MCM5, SLU7, COMMD9, PPIA, TMEM252, EPB41L5, PTTG1, ZFAND2B, GTF3C6, DEPTOR, UFSP2, CABP7, HCRTR1, AMFR, PIK3CG, DCAF8, STAB2, SHOC1, COL14A1, BSG, PLEKHA1, NAALAD2, RALGAPA1, GGT1, SLC20A1,
OLFM1, SNAP91, VAMP5, PTER, COX11, HAO1, SNX20, MGAT5, LRRC71, OPA1, MYH13, POLR3A, DDIT4L, EPHX3, USP14, PAX9, DNAJB4, MALL, CHRM2, EIF4ENIF1, SAXO4, UBE3C, KLHL24, FOSL2, FKBP3,
SRM, RTKN, CDK2AP1, VARS1, SIGLEC9, CKLF, NOD2, HMGXB3, SGCB, SHQ1, GSC, SNORC, FSAF1, ANO9, LRRC72, OAS3, GMFB, TNNT3, NFKBIE, VCP, TAS1R3, SLC19A2, TNNI3, CCDC34, RAB2A,
CASKIN2, STRIP1, RNF168, TPI1, APOA4, CBY2, DCK, RNASEH2C, C3, LETM1, ST8SIA1, ASPG, DCP2, BRMS1L, THTPA, HOXC4, DBH, STOML2, IDNK, CTR9, MIDEAS, CYB5R1, RAP2C, RAB6B, PPARG,
SNRPB2, CBY3, IRF6, WDR27, HTR7, EFCAB7, BCL9L, KCNQ2, ARF5, SAMD3, CSPG4, ZNF770, PRSS56, OMG, ERF, DLX3, ECSCR, COX10, CAPN3, TLR8, BCL7B, LUC7L, CBX3, CNTN2, IL17F,
CENPK, RPS18, CPLX1, PDCD11, GBE1, PSMB1, FSIP2, CRYGB, RPP14, CNIH3, DPT, SLC6A15, SFRP2, MSX2, PLAAT3, CNIH1, CDCA4, LRRC14, MFSD1, LYZL6, AUNIP, CAMK1D, IZUMO3, HNF4A, CYP1B1,
KMT2B, PIGA, PIGK, SLA, CCT4, OCIAD1, HDLBP, UBE2M, SGO1, PPHLN1, USP15, HPS3, ADCYAP1R1, SLC2A6, RCC1L, DET1, MTHFD2, GLT1D1, ZNF260, ZFAND5, BEND5, DIPK1A, THADA, SYCP3, CIB3,
KRT222, FREM2, LMO2, ANXA4, MAPK9, KCNA1, KREMEN2, SDR39U1, CALML5, AMN, PLEKHS1, NLRC3, GPR183, NRAP, RAB2B, GPR84, SGCG, ACCS, GGT6, TLK2, CENPF, NAA60, TMEM140, MPC1, SLC2A3,
RFTN1, SLC35B3, MPZ, PSMC2, NUDCD3, CPE, TMCC3, DDX28, GIT1, SULT4A1, KEL, PPP2CB, ALS2CL, SEPTIN14, PHACTR3, C21orf91, RDX, FSTL1, PARVB, LAMA3, PRSS42P, CDYL2, LNPEP, TNFAIP3, ARAP3,
ENY2, ARL6IP6, FAM169A, THEM5, COX5A, GARIN5B, RAB3IL1, ZNF519, RNF34, LOC100505478, FARSA, FBXO3, ANKRD49, NUAK1, STK31, TRIM36, SIN3B, PURG, SSTR5, GRAP2, SNF8, MPDU1, IL7, RIGI, NRBP1,
ABCD4, KNOP1, HIGD2A, EFHD2, GOLT1A, PAQR3, ZNF329, NPLOC4, CHRNA10, MOSPD1, KDM2B, TRDN, S1PR4, ZYX, CETN3, GSDME, ANKRD13D, TARDBP, PDE6C, HECW1, SIN3A, PLAAT1, DYNLT2B, GHSR, ESPL1,
MRPS11, SBNO2, CCR4, SIT1, HEATR6, PPM1A, SLC4A2, CDKN2D, MT-ND3, DDT, TREML1, PPARGC1B, PID1, VPS35L, ZC3H11D, DTX3L, LIPI, SUMO1, CTDNEP1, RYK, ENSA, EPGN, ADORA1, DNAAF2, ATP23,
SELENOO, SOX5, DHX9, JAM2, CAVIN2, SCG3, AFP, SLK, PRMT3, POLM, ANKAR, PSMD8, MMP3, TRAK1, IMMP2L, FTO, MMP19, MRPL12, ATP4B, CCDC81, PAQR4, SLC4A8, MRPS6, NR2E3, CHRNA7,
FCHO2, S100A8, FASTKD1, CHP1, ACSL6, TMUB1, ZMAT1, PEX14, FKTN, PGAP3, ILRUN, LIMS1, ASB6, TNNT2, SERPINA12, TAF1D, MRPS2, HS6ST1, C4orf51, CRH, ENOX2, JUN, CUEDC2, DTX3, TOPBP1,
RNF213, NHP2, FCGBP, FMO3, CCL28, MFAP1, LSM2, C1QL4, EDARADD, DNAH8, CPSF3, RAPGEF1, GRIPAP1, RNF208, CDH23, NR4A2, ANKRD13C, LMNB1, ZNF358, RYR2, MEAF6, KLK8, ZW10, BMP6, GSTM4,
CCDC22, ATP6V0B, BLTP3A, CDCA8, CDYL, COXFA4L3, TDP2, THAP1, ADRM1, SCN1B, TMEM25, IDH3G, NRF1, UBASH3A, MAGEA11, PDE4B, EFHD1, MYBPC2, USP5, PCDHB2, SCNM1, PSMC6, AGPAT4, RNF152, TAS2R60,
LRSAM1, TEK, CALCR, PTPRT, NMB, UGGT1, RAB7B, ADAMTS2, CHCHD2, ZDHHC4, UQCR11, UGT2B28, DPYSL2, WDR72, C8orf74, TBC1D2, FOXS1, SBNO1, UBE2Q2, GK2, RWDD2B, GOLT1B, SLC25A36, PCM1, TMEM101,
ZNF618, MOS, GPR87, MAT1A, RPL15, PI4K2B, OAZ1, SLC39A8, MED18, PNPO, TGFB3, MRE11, PARD6A, CD79B, RBM4B, EIPR1, BORCS8, SIGMAR1, SCN4A, HDGF, FAM89A, LGALS9B, PNPT1, TCIM, SLC16A14,
ZNF672, VNN1, APP, CNOT1, AKR1D1, NUFIP1, C6orf136, VPS4A, HINT3, IRGM, GLS, CARHSP1, NOD1, BRAT1, SLC12A3, TFE3, NDUFV1, NUDT21, DIABLO, SRGAP2, PYGO2, MMP9, ARFGEF1, GABRG1, PIP4P1,
FGFRL1, ZNF366, ACVR2B, SOWAHB, FADS3, TAPBP, COL9A1, OR4M1, KCNA10, RASGEF1B, SLC4A9, AFF3, NUAK2, CXCL10, TARS1, RARRES1, RPL14, TUBG2, GBF1, TBC1D15, CRYGS, CCNB2, MRPS22, IL17RB, PDZD7,
MMEL1, ICAM1, RPL5, MRAP2, PGP, OR1D2, PNKD, BRICD5, LGALS1, MIEN1, MRPS21, HOXD4, C8orf33, FABP6, ZNF800, GALNT12, EHD4, PFN2, CXCL3, UBE2L3, MYO18A, TTC36, TMED5, POLR2A, ENDOD1,
CAMK2D, SYNRG, ABHD11, CFDP1, GLUD1, CD109, PSEN2, MED31, HADHA, MED4, ABCC6, ACSM3, MGARP, RPL37A, NOC2L, ARHGAP21, BOLA3, FJX1, ACTR1A, ATP5PB, MAP3K20, SLC33A2, C19orf53, TMEM9B, ACSL1,
FAM168B, RPP30, NXPH1, TRIM16, RIN2, SDF2, CPNE8, UGP2, TCF25, NOL3, ITGB4, TRAPPC4, ASTE1, TATDN2, ATL2, ZHX1, EPS8L3, E2F4, CUL5, OAZ2, NDUFAF1, ZSWIM9, MAFG, C5orf47, LAMP1,
HLCS, DND1, TLR5, HARS1, COL12A1, MBP, AIF1L, TSSK3, LY75, RBP2, EEF1E1, CIMIP2B, HMGA1, CLDN7, KIF5A, AIMP1, SLC25A3, NOTCH3, SUN2, C16orf86, RNF181, DUOXA2, RND2, RASA1, KRT25,
CCL1, F11, CCDC92, COIL, IL21R, IL31RA, FZD1, CCDC185, PAPPA, CHPT1, C5orf63, RPL13A, TPGS1, C12orf60, SLC16A4, C9orf72, SARNP, KLF1, H3C8, SYT4, RPL19, NDST4, ZNF707, HAPSTR1, MBNL3,
PP2D1, CBX2, ACTA1, PCSK4, RIBC1, RNPS1, CCT3, HELB, NAF1, TULP4, TGIF2LX, RALBP1, EFNA5, C19orf47, ATG7, ZNF274, MAPK3, ANKRD35, ATXN7L3, COL5A2, ECHS1, TREX2, FAM120B, SPMIP8, ADAP1,
PSTPIP1, ETV6, HOXA9, SH3GLB2, ZNG1A, LDLRAP1, COL2A1, TTC9C, ATP9A, RELB, BCL2L12, LSM6, PWP1, SPIN4, CDKN2AIP, CFAP221, CST7, USP16, MOV10L1, PRUNE2, CCNDBP1, KLF7, EMC9, SECISBP2, HK1,
TASP1, UBR4, CMSS1, GOLGA1, CD84, GNG7, SORD, LHX4, SRPRB, CCSER2, ZNF384, EIF6, EDN3, DRC2, NGDN, MCPH1, ST3GAL6, MTIF3, DPP6, CCDC63, TMEM80, ZDHHC6, PTPRS, APAF1, KCNA3,
AGTR1, IL2RG, KCNH2, STK35, TAS1R1, INSL5, CPVL, PITHD1, STRC, TUFT1, MFAP5, KAZALD1, SLC17A2, ATG9A, NPAS4, CPEB3, EPC1, RTL8C, EIF3B, OR51S1, GNAT3, RUBCNL, MYDGF, PHF12, NFIL3,
TMEM273, DLX5, SPNS3, ODAD3, PTGIR, ESYT1, ELAC2, ST6GALNAC4, RIC3, WFDC2, TTLL12, SERF2, GNG3, DDX10, TMEM147, NIPSNAP2, NOL7, CFAP299, ENO1, CASS4, PYROXD2, RASSF2, PPIH, CER1, MMP13,
MECR, E4F1, FRMD4B, FBXO17, ZBTB6, DSG3, NDUFA12, HK2, PPP1CB, CDX2, MMRN2, RTL1, TSACC, DGUOK, NBEAL2, RRP12, KPNA7, WDR70, ZDHHC19, NUTF2, UBE2N, PHOSPHO1, ISLR, SLC35A5, GPT,
CTSB, DNAJB7, SLC39A14, RPRD2, SLC38A7, IL12RB1, OSBPL5, ANKRD46, ELK1, ATP6V0A4, XXYLT1, ZNF319, TMEM209, MAPRE1, DHCR7, GCGR, IQSEC1, ARID3A, GOLGA4, VAC14, REEP4, C1orf35, ACAD11, CCM2, SCPEP1,
PCBP3, ARL6IP1, MAPK12, ERICH3, TRMO, NDUFB10, STMN4, MAPK13, KLK6, GNAZ, KASH5, UXT, NR2C2AP, KANSL2, SLFN5, AHNAK2, PTGFR, AQP5, ATP6V1D, HNRNPR, HECTD1, DCUN1D1, FLNC, JAK3, DNAI2,
YWHAH, PRR32, ABCA3, SUSD3, RABGAP1, PSMD1, SPDYA, LRRC69, USO1, CYBC1, ARHGEF1, SEZ6L2, DDI2, UPK2, SPATA9, TRIM25, TMED6, PDGFB, CFTR, ZP3, AKAP12, BAG2, ANXA5, MS4A1, MDFIC,
TNFAIP6, CREB3L1, APOA5, SPICE1, ZNF48, DFFA, HAX1, ALDOA, SSR2, FFAR4, ACVR1, STAM, UBE2C, BRS3, SLC38A12, SMOC2, SMIM1, GK5, SYTL3, ADAMTSL5, NRTN, ASAP2, PCYOX1, FBXO31, TRAPPC2L,
SASS6, MMP23B, KIF26A, TMCC2, STBD1, CFAP206, PLEKHG4, SEC31A, HSPB2, ORC2, SHROOM1, HS3ST1, UNC119, MSANTD4, PGC, LRR1, GFUS, SLC25A11, OAS1, FAM89B, POLE3, CAV1, USP35, RPS6KL1, MLC1,
FES, COX16, GNPDA2, EXO5, ARL14, EXOC3L1, CCDC68, CIDEB, PTPN18, WFDC8, SIX1, LYSMD3, POLD1, ZC3HAV1L, FLYWCH2, PTPRR, RCAN1, PLSCR3, NOL8, CENPI, RWDD2A, KCTD9, CEP170B, CCDC186, SCN11A,
PRSS37, CCL21, FPGS, PAK1, TBC1D9B, SLC35B4, FOXG1, KAT5, CSTF1, MFSD8, ISY1-RAB43, KARS1, SLC16A3, PRKCZ, CD48, LARP4B, TBC1D31, POPDC3, PFN3, PRMT2IP, ARMH3, UNC13C, LOC101929327, ENO3, LILRB3,
PNRC1, RHOV, MBD5, FAM114A2, ZFAND2A, IL1B, LRRC49, EDEM1, GRAMD2A, BCR, OR2T8, SLC39A6, STX6, TAS2R7, FEZ1, MCEMP1, MIP, TTC9, GPR180, AKAP6, SHLD1, SYCN, EXOG, TBX15, KBTBD11,
CANT1, DMWD, KLC1, PDGFA, COL4A4, EIF3K, LRRC30, ERAS, PTGES3, LRP2BP, DYNLT1, RHOJ, PIGB, ZBTB7C, TAT

Low expression (117):
NEMP2 POMGNT1 GPX8 ARHGAP28 FXR2 PCDHA6 API5 RHPN1 IER3IP1 ILK CA5A TEX44 CNTROB FUNDC2 MND1 ZNF664 DPY19L3 TJP2 DCAF4 ZKSCAN2 GJA5 AHCTF1 TBC1D20 PTHLH RSBN1
SIKE1 VTN ITGAD SETDB1 RMI1 KIRREL3 ATP6V0A2 DRD1 NCOA1 TFAP2D GLG1 CXCL14 NYAP2 FAM110C KCNJ9 PCK1 KDM5B TUBGCP5 CPSF7 ZDHHC7 FYN TMEM63C TNFSF13 ARHGEF7 ADNP2
CLP1 SPATS1 CECR2 KDM4B RDH10 PIGL SORBS2 DCBLD2 GJC1 TMEM68 FBXL7 FCSK ADORA2B ACSBG1 TMEM108 CIRSR ZEB2 NOTCH4 TMEM245 SLC25A18 SLC71A2 NDRG3 CTSF RUFY4 TREM2
SCIN F13B SMOX SLC6A1 ARHGEF6 ZNF12 ABL1 NKAIN4 BMP2 FUCA1 SHC2 OAF SPMAP1 TRMT2A VPS26B VGLL2 EGFL8 GPRC5C SLC15A1 DGAT2 SLC6A20 ANO1 ANGPTL7 SH2B1 ZNF704
FERMT2 CCAR2 KAT2A KREMEN1 SLC1A3 NAA35 ELMO2 CHRNA9 RTN4 NEURL4 LOXL3 ITPA ANKRD52 SRSF6 SP3 PPFIBP1 DGKZ

Set: r8 part of lateral reticular nucleus
